# X-linked syndromic complex neurodevelopmental disorder

Organism: Homo sapiens
Source: GenCC gene-disease validity submissions

Genes (3):
- ZFX (zinc finger protein X-linked): strong (x-linked, ClinGen) PMID:32406922 PMID:38325380
- TFE3 (transcription factor binding to IGHM enhancer 3): definitive (x-linked, ClinGen) PMID:28283651 PMID:30595499
- AP1S2 (adaptor related protein complex 1 subunit sigma 2): definitive (x-linked, ClinGen) PMID:17186471 PMID:17617514

Identifier: MONDO:1040018
